telomeric DNA binding (GO:0042162)
Caenorhabditis elegans, WormEnrichr library GO Molecular Function AutoRIF Predicted zscore

Set type: genes predicted for the term from their co-expression with genes already linked to it

Genes (200):
pos-1, pigc-1, mob-4, rnp-4, DY3.8, F10E9.7, rpb-5, mrg-1, pdr-1, arl-8, D2030.8, C48B4.9, fbxa-215, mvb-12, tram-1, T12G3.6, F23F1.10, ZK1248.11, mei-1, blos-4, bag-1, kbp-3, snap-1, ari-1.2, C08B6.8,
ced-2, csn-6, sut-6, jhdm-1, rpb-4, phf-30, mif-3, Y97E10AR.4, bir-1, fndc-1, nxt-1, dscc-1, tsp-12, rpb-8, C04B4.5, dhfr-1, prel-1, C49C8.3, cyn-11, lin-37, phip-1, kbp-1, Y39B6A.13, EEED8.3, Y92H12BR.2,
vps-28, kbp-5, Y52E8A.2, C09H10.5, T13F2.2, snu-23, taf-10, C16C10.4, mdt-22, lsm-1, C49C3.7, eaf-1, ubc-18, sur-6, C02B10.4, air-1, ZK632.14, rbx-1, ZC53.1, pbs-7, R04F11.3, utp-11, sqv-3, psf-1, D2024.5,
rpac-19, dnc-6, dnj-18, W02D3.4, dpy-30, pch-2, ran-1, C36B1.14, C47E8.4, ccm-3, Y37E11AM.2, rfc-4, T09B9.1, K05C4.7, D1007.4, F02D10.6, rpb-6, Y106G6H.16, pmlr-1, zhit-1, apc-11, mig-32, ccnk-1, C26F1.3, gras-1,
mbd-2, npp-18, spot-1, spcs-2, Y108G3AL.2, snrp-3, ttb-1, ssna-1, cfim-1, T07D4.5, nbet-1, ZK1320.7, mog-2, emb-1, tost-1, F43G9.13, trul-1, W06D11.3, ccch-3, mdt-27, ssup-72, F26A1.1, ubc-9, pqn-51, Y37D8A.4,
kbp-2, ska-1, C17G10.13, cpsf-4, rnp-2, T01C3.2, mdt-19, pen-2, bud-31, T28D9.4, acl-9, taf-13, Y73B6BL.23, K07A1.17, thk-1, tag-321, lin-54, C02F5.13, F25H2.4, Y75B8A.18, rpb-7, Y42H9B.3, egl-26, exos-4.1, mxl-1,
cwc-15, snu-13, anat-1, chn-1, K08E4.2, fbxa-206, taf-12, cmt-1, C16C8.4, lst-1, F26F4.5, M106.7, mys-1, ensa-1, arv-1, cks-1, ska-3, R12C12.6, T23G11.4, C49C3.6, blos-1, F42A9.8, set-1, rfc-3, mob-1,
Y17G9B.5, blos-9, pot-1, zipt-11, T03F1.12, bcas-2, dlc-1, grp-1, D1014.4, sftb-6, pal-1, Y62F5A.12, hsb-1, lmd-1, F48C1.5, Y66D12A.21, eri-9, cyy-1, ccdc-55, Y39B6A.10, rnf-126, T04A8.8, sam-4, cpna-3, dnj-23
